# Codeine Metabolism Pathway

Organism: Homo sapiens
Source: PathWhiz, Enrichment Map gene sets

Genes (4):
OPRM1, CYP3A4, CYP2D6, UGT2B7

Identifier: PW000597
